# positive regulation of myotube differentiation

Organism: Homo sapiens
Source: miEAA, miRPathDB GO Biological process mature

microRNAs (2):
hsa-miR-125a-5p, hsa-miR-184
